# L-cysteine biosynthetic process

Organism: Dictyostelium discoideum
Source: Gene Ontology annotations
Aspect: biological process
Evidence codes: IBA biological aspect of ancestor; IEA electronic annotation; ISS sequence or structural similarity

The chemical reactions and pathways resulting in the formation of L-cysteine, 2-amino-3-mercaptopropanoic acid.

Genes annotated directly (4):
- cysA (cystathionine gamma-lyase): involved in, IBA; IEA
- cysB (cystathionine beta-synthase): involved in, IEA; IBA
- cysK (cysteine synthase): acts upstream of or within, ISS | involved in, IEA
- DDB_G0282867 (hypothetical protein): involved in, IEA

Identifier: GO:0019344
Synonyms: cysteine anabolism; cysteine biosynthesis; cysteine formation; cysteine synthesis
Parent terms: is a sulfur amino acid biosynthetic process; is a serine family amino acid biosynthetic process; is a proteinogenic amino acid biosynthetic process
